# PMC6547541-13059 2019 1713 MOESM2 ESM.xlsx-Betw DN-Unnamed 78

Organism: Homo sapiens
Source: Enrichr library Rummagene signatures
Set type: gene sets mined from supplementary tables of open-access papers
Resource: https://rummagene.com/

Labelled down (29):
MTA2, NEK4, NFKB2, NFYC, OTUD7B, OVOL1, PSMD3, RBM39, SFPQ, SMAD6, SMG5, SMO, SREBF2, SRSF8, SUPT4H1, TAF11, TAF6, TCF3, TFE3, THOC5, TICAM1, TNIP1, TRIM25, TRIM32, TRPV4,
TUBB4A, USP16, ZNF205, ZNF219

Study: PMC6547541
